GO term: non-sequence-specific DNA binding, bending
Species: Xenopus laevis
Database: Gene Ontology annotations
Description: The activity of binding selectively and non-covalently to DNA in a sequence-independent manner and distorting the original structure of DNA, typically a straight helix, into a bend, or increasing the bend if the original structure was intrinsically bent due to its sequence.
Identifier: GO:0044378
Synonyms: DNA bending involving non-sequence-specific DNA binding
Parent terms: is a DNA binding, bending
Aspect: molecular function
Evidence codes: ISS sequence or structural similarity

Genes annotated directly (2):
- sap30l.L (SAP30-like L homeolog): enables, ISS
- sap30l.S (SAP30-like S homeolog): enables, ISS
